Disease: retinal detachment
Species: Saccharomyces cerevisiae S288C
Database: Alliance of Genome Resources disease annotations
Description: Separation of the inner layers of the retina (neural retina) from the pigment epithelium. Retinal detachment occurs more commonly in men than in women, in eyes with degenerative myopia, in aging and in aphakia. It may occur after an uncomplicated cataract extraction, but it is seen more often if vitreous humor has been lost during surgery. (Dorland, 27th ed; Newell, Ophthalmology: Principles and Concepts, 7th ed, p310-12).
Identifier: DOID:5327
Synonyms: Retinal Detachments; Retinal Pigment Epithelial Detachment
Parent terms: is a retinal disease
Evidence codes: IEA electronic annotation

Associated genes (2):
- ATG8 (ubiquitin-like protein ATG8): marker via orthology, IEA based on Map1lc3a (Rno)
- PKC1 (protein kinase C): implicated via orthology, IEA based on Prkcq (Mmu)
